Organism: Homo sapiens
Source: Probes & Drugs

Targets (4):
- PDE4C (phosphodiesterase 4C): biochemical pActivity 5.96; cellular pActivity 5.96
- PDE4D (phosphodiesterase 4D): biochemical pActivity 5.96; cellular pActivity 5.96
- PDE4B (phosphodiesterase 4B): biochemical pActivity 5.96; cellular pActivity 5.96
- PDE4A (phosphodiesterase 4A): biochemical pActivity 5.96; cellular pActivity 5.96

Compound: CDC-801
